# regulation of actomyosin contractile ring contraction

Organism: Aspergillus nidulans FGSC A4
Source: Gene Ontology annotations
Aspect: biological process
Evidence codes: IBA biological aspect of ancestor; IMP mutant phenotype

Any process that modulates the frequency, rate or extent of contraction of the actomyosin ring involved in cytokinesis that takes place as part of a cell cycle.

Genes annotated directly (3):
- rhoC: acts upstream of or within, IMP PMID:20176976
- ANIA_00113 (protein bud3): involved in, IBA | acts upstream of or within, IMP PMID:20176976
- ANIA_10442 (putative Rho guanyl nucleotide exchange factor): involved in, IBA

Further genes annotated to more specific terms (2):
- ANIA_08751 (serine/threonine-protein kinase sidB)
- ANIA_06288 (protein mobA)

Identifier: GO:0031991
Synonyms: regulation of actomyosin contractile ring constriction; regulation of contractile ring contraction involved in cell cycle cytokinesis
Parent terms: is a cytokinetic process; is a regulation of cytokinetic process
Regulates: regulates actomyosin contractile ring contraction
Child terms with annotated genes: regulation of mitotic actomyosin contractile ring contraction (2)
